# transcription initiation at RNA polymerase III promoter

Organism: Candidozyma auris
Source: Gene Ontology annotations
Aspect: biological process
Evidence codes: IEA electronic annotation

A transcription initiation process that takes place at a RNA polymerase III gene promoter. Transfer RNAs (tRNA) genes, as well as some other non-coding RNAs, are transcribed by RNA polymerase III.

Genes annotated directly: acts upstream of or within, IEA (4):
B9J08_000762, B9J08_000916, B9J08_004806, B9J08_005119

Identifier: GO:0006384
Synonyms: transcription initiation from Pol III promoter; transcription initiation from RNA polymerase III promoter
Parent terms: is a DNA-templated transcription initiation; part of transcription by RNA polymerase III
